# regulation of postsynaptic membrane neurotransmitter receptor levels

Organism: Canis lupus familiaris
Source: Gene Ontology annotations
Aspect: biological process
Evidence codes: IBA biological aspect of ancestor; IEA electronic annotation

Any process that regulates the the local concentration of neurotransmitter receptor at the postsynaptic membrane.

Genes annotated directly (5):
- DLG3 (discs large MAGUK scaffold protein 3): involved in, IBA; IEA
- FRRS1L (ferric chelate reductase 1 like): involved in, IBA; IEA
- INPP4A (inositol polyphosphate-4-phosphatase type I A): involved in, IBA
- NSG1 (neuronal vesicle trafficking associated 1): involved in, IBA
- NSG2 (neuronal vesicle trafficking associated 2): involved in, IBA

Genes annotated directly: involved in, IEA (16):
- DLG1 (discs large MAGUK scaffold protein 1)
- GRID2 (glutamate ionotropic receptor delta type subunit 2)
- GRID1 (glutamate ionotropic receptor delta type subunit 1)
- SST (somatostatin)
- DLG2 (discs large MAGUK scaffold protein 2)
- DLG4 (discs large MAGUK scaffold protein 4)
- CPT1C (carnitine palmitoyltransferase 1C)
- SLC9A6 (solute carrier family 9 member A6)
- GRID2IP (Grid2 interacting protein)
- ALS2 (alsin Rho guanine nucleotide exchange factor ALS2)
- ATG5 (autophagy related 5)
- LOC483087 (disks large homolog 3-like)
- STX4 (syntaxin 4)
- SNX27 (sorting nexin 27)
- RAP2A (RAP2A, member of RAS oncogene family)
- CACNG2 (calcium voltage-gated channel auxiliary subunit gamma 2)

Further genes annotated to more specific terms (32):
- STX3 (syntaxin 3)
- STX1B (syntaxin 1B)
- RAB11A (RAB11A, member RAS oncogene family)
- TAX1BP3 (Tax1 binding protein 3)
- GPHN (gephyrin)
- EXOC4 (exocyst complex component 4)
- GRIP2 (glutamate receptor interacting protein 2)
- AP2M1 (adaptor related protein complex 2 subunit mu 1)
- NETO2 (neuropilin and tolloid like 2)
- CACNG3 (calcium voltage-gated channel auxiliary subunit gamma 3)
- LHFPL4 (LHFPL tetraspan subfamily member 4)
- GRIP1 (glutamate receptor interacting protein 1)
- SCRIB (scribble planar cell polarity protein)
- AP3M1 (adaptor related protein complex 3 subunit mu 1)
- C1QL3 (complement C1q like 3)
- VWC2 (von Willebrand factor C domain containing 2)
- CACNG4 (calcium voltage-gated channel auxiliary subunit gamma 4)
- ERBB4 (erb-b2 receptor tyrosine kinase 4)
- LRRC7 (leucine rich repeat containing 7)
- ARHGAP44 (Rho GTPase activating protein 44)
- CACNG7 (calcium voltage-gated channel auxiliary subunit gamma 7)
- NETO1 (neuropilin and tolloid like 1)
- LGI1 (leucine rich glioma inactivated 1)
- CACNG5 (calcium voltage-gated channel auxiliary subunit gamma 5)
- CNIH3 (cornichon family AMPA receptor auxiliary protein 3)
- CACNG8 (calcium voltage-gated channel auxiliary subunit gamma 8)
- C1QL2 (complement C1q like 2)
- RAPSN (receptor associated protein of the synapse)
- GRIPAP1 (GRIP1 associated protein 1)
- AP2B1 (adaptor related protein complex 2 subunit beta 1)
- ERBIN (erbb2 interacting protein)
- LRRC1 (leucine rich repeat containing 1)

Identifier: GO:0099072
Parent terms: is a regulation of biological quality
Child terms with annotated genes: postsynaptic neurotransmitter receptor internalization (3); exocytic insertion of neurotransmitter receptor to postsynaptic membrane (3); neurotransmitter receptor transport to postsynaptic membrane (13); postsynaptic neurotransmitter receptor diffusion trapping (8); neurotransmitter receptor localization to postsynaptic specialization membrane (13)
